Transcription factor: ZNF404 (zinc finger protein 404)
Species: Homo sapiens
Database: TFLink, small- and large-scale evidence

Targets (17):
HEBP2, MED21, KLHDC9, NCKAP1L, MTFMT, IGSF21, TTC1, KAT8, TRIM15, ALDOA, FES, NOL6, PFAS, ACER3, STAT6, MTO1, RND1
